Organism: Homo sapiens
Source: miEAA, miRTarBase mature

microRNAs (2):
- hsa-miR-132-3p
- hsa-miR-221-3p

microRNA set: FBN3
